# Tcp11l1

Organism: Mus musculus
Source: miEAA, miRTarBase mature

microRNAs (2):
- mmu-miR-190a-5p
- mmu-miR-541-5p
